Gene list: DGCR6
Species: Homo sapiens
Database: Harmonizome dataset Pathway Commons Protein-Protein Interactions
Description: DiGeorge syndrome critical region gene 6. DiGeorge syndrome, and more widely, the CATCH 22 syndrome, are associated with microdeletions in chromosomal region 22q11.2. The product of this gene shares homology with the Drosophila melanogaster gonadal protein, which participates in gonadal and germ cell development, and with the gamma-1 subunit of human laminin. This gene is a candidate for involvement in DiGeorge syndrome pathology and in schizophrenia. [provided by RefSeq, Nov 2008] (NCBI Entrez Gene Database, 8214)
Link: http://www.ncbi.nlm.nih.gov/gene/8214
Set type: interacting protein
Association: protein-protein associations from low-throughput or high-throughput protein-protein interaction data
Measurement: association by data aggregation

Genes (63):
KLHL12, SPRY2, GSE1, TFIP11, DLGAP2, TCF12, MIA2, DOCK8, GOLGA2, IHO1, AGTRAP, CBLL1, SS18L1, ENKD1, MID2, REL, CTBP1, HOMEZ, RFX6, NECAB2, MEIS2, MIPOL1, APP, HGS, LZTS2,
PRDM14, TCF4, TLE5, TRAF1, FBF1, DLX2, C1orf94, TRAF2, DNPEP, PDLIM7, MYC, ZNF398, CEP126, CCDC33, ARNT2, IKZF3, ZNF446, RIMBP3, EFEMP2, NQO2, RABGEF1, ADAMTSL4, MBIP, NAB2, C3orf62,
TRIM27, TUBGCP4, VCP, NOTCH2NLA, ZC4H2, MAX, NUP54, NUP62, DEUP1, EFHC2, ZBED1, CBY2, MEOX2
